Organism: Mus musculus
Source: Gene Ontology annotations
Aspect: biological process
Evidence codes: IEA electronic annotation; IMP mutant phenotype; ISO sequence orthology; ISS sequence or structural similarity

Genes annotated directly (9):
- P2rx4 (purinergic receptor P2X, ligand-gated ion channel 4): involved in, ISO
- Cxcr4 (C-X-C motif chemokine receptor 4): involved in, ISO
- Plxna4 (plexin A4): involved in, IEA
- Cyrib (CYFIP related Rac1 interactor B): involved in, ISS; IEA; ISO
- Usp14 (ubiquitin specific peptidase 14): involved in, IEA; ISO
- Adgra2 (adhesion G protein-coupled receptor A2): involved in, IMP PMID:21071672
- Efnb2 (ephrin B2): involved in, ISS; IEA; ISO
- P2ry12 (purinergic receptor P2Y, G-protein coupled 12): involved in, ISO
- Plxna3 (plexin A3): involved in, IEA

Further genes annotated to more specific terms (217):
Mapk3, Myo1f, Ptpn2, Prkd2, Ythdf1, Cxcr3, Cmklr1, Dnm1l, Prkca, Tiam1, Wnk1, Wasl, Dusp3, Megf8, Ccr2, Fgf18, Ccl21a, Gstp2, Slamf1, Hrg, Ccl27a, Il34, Snai2, Padi2, Nrp1,
Vegfb, Gas6, Mycbp2, Fgfr1, Thbs1, Tpbg, Fgf10, Spi1, Dusp1, Ptn, Ccr4, Artn, Pla2g7, Trpv4, Sema3f, Tmsb4x, Sell, Wnt5a, Stx4a, Creb3, Fezf2, Il23a, Cxcl13, Akirin1, Rin3,
Ccl26, Slit1, Slit2, Tgfb1, Hdac6, Fn1, Mtus1, Aif1, Smoc2, Stx3, Wnt3a, Gstp1, Ccl5, Akt2, Ccl19, Mdk, Lbp, Casr, Shh, Sema3a, Mapk1, Trem1, Sema5a, Klrk1, Csf1r,
Vegfa, Angpt2, Smad3, Jam3, Bmpr2, Defb25, Ccl1, Cxcl14, Mcu, Sucnr1, C1qbp, Pdgfb, Ccr6, Scg2, Gpr18, Edn3, Ptprj, Vegfc, S1pr1, Cttn, Stap1, Cxcl12, Gpsm3, Dysf, Mif,
Slamf8, Dscam, Ppbp, Cxcl17, Oxsr1, S100a14, Ccr1, Cdh13, F7, Csf1, Zfp580, Mst1, Thbs4, Itga2, Ccl3, Nova2, Perp, Serpine1, Hmgb1, St6gal1, Cd74, Fgf1, Swap70, Cyp19a1, Atoh7,
Gpr183, Met, Rac2, Ntf3, Grem1, Mospd2, Slc8b1, App, Dpp4, Cxcl10, Mmp28, AI182371, Ccr1l1, Tirap, Hspb1, Ccl2, Kif21a, Edn1, Adam10, F3, Pgf, Tnfsf18, Ccl21b, Coro1b, Cxcr2,
Notch1, Ptgr1, F2rl1, Il12a, C3ar1, Camk1d, Xcl1, Ccl7, Ntrk3, Tbr1, Robo1, Cx3cr1, Adam17, Ager, C5ar1, Fgf4, Agrn, Kdr, Lgmn, Ninj1, Nbl1, Lpar1, Fpr2, Mstn, Calr,
Cx3cl1, Tnfsf14, Robo2, Pdgfra, Rarres2, Fgf16, C5ar2, Mpp1, Ednra, Edn2, Prkd1, Trem2, Tmem102, Dapk2, Hc, Vegfd, Ripor2, Stk39, Nod2, Ptk2b, Lyn, Ptk2, Fgf2, Il1b, Ccr7,
Il4, Robo3, Nedd9, Ccn3, Nckap1l, Tnfaip6, Il16, Ppm1f, Wnt3, Pdgfd, Pou4f2, Bst1, Pdgfrb, Ano6, Tubb2b, Rac1, Ryk

GO term: regulation of chemotaxis
Any process that modulates the frequency, rate or extent of the directed movement of a motile cell or organism in response to a specific chemical concentration gradient.
Identifier: GO:0050920
Parent terms: is a regulation of response to external stimulus; is a regulation of locomotion
Regulates: regulates chemotaxis
Child terms with annotated genes: regulation of leukocyte chemotaxis (132); positive regulation of chemotaxis (161); negative regulation of chemotaxis (46); regulation of negative chemotaxis (4); regulation of positive chemotaxis (30); regulation of smooth muscle cell chemotaxis (9); regulation of axon guidance (12); regulation of Schwann cell chemotaxis (1); regulation of cell chemotaxis to fibroblast growth factor (6); regulation of astrocyte chemotaxis (2); regulation of endothelial cell chemotaxis (23)
